Organism: Homo sapiens
Source: ChEA3 tissue library, liver
Content: genes co-expressed with the factor in samples of this tissue

Co-expressed genes (300):
LBX1, ADAMTS18, RAX, MMRN1, AKAP12, OLIG2, APLN, CCDC140, HOXA10, LAMA4, UNCX, HOXA11, PAX3, TXNDC5, HOXA9, ADGRG6, CRIM1, TINAGL1, DCHS1, SNAPC1, R3HDM2P1, GLCE, HSPD1P16, EPAS1, RPS20P31,
FEZF1, PLOD2, SLC32A1, EPB41L3, EGFL7, ACVRL1, HOXD11, DNAH11, HOXD8, VWF, NEUROG2, MMRN2, EDN1, CAV1, NKX6-1, INSM1, EPHA8, HOXD3, RPEP1, HOXA6, HOXA5, LOX, MYCT1, CH17-296N19.1, CNTNAP3,
RP11-331F4.4, IRX4, CRYBG3, EFEMP1, PCDH10, FLT1, SERPINE1, VEGFC, PTX3, DNAH8, RP11-298A10.2, PECAM1, KLHL4, KSR2, GALNT1, TMEM158, RP11-460B17.1, EMCN, RBM17P3, ECSCR, RGS5, CT476828.11, CT476828.22, HOXA7, TRPC4,
EHD4, MYOF, ELAPOR2, CCNY, TMPOP1, CAVIN1, HYI, SASH1, BMP6, SERPINB2, SLC7A11, PNMA2, CDH5, GATA2, CYP26C1, MESTP3, CTD-2132H18.3, EBF2, KCNAB1, SPACDR, AFAP1, ZNF355P, SMURF2, FGD5, SLFN11,
CNTNAP3B, PLXNA2, MCAM, AC114760.1, RIC1, CALCRL, RP11-460N11.2, SP9, RAB8B, SPOCK1, PROCR, PLXNA4, RP11-57K17.1, TUBB6, SNRK, TIE1, BMAL2, FAM43A, SHE, RELL1, FLNB, HOXB4, BMX, HOXD10, ULBP1,
CTNNAL1, MYH9, ARSJ, MECOM, ARHGEF28, CD59, THBS1, WSCD1, SNX25, ABCA3, SLC9C2, HOXD13, HCRTR1, RAI14, MYO5A, TEK, FAM107A, ECE1, RP11-561N12.8, HTR1B, LRRC8C, MEST, VWFP1, SERPINB9, PREX2,
KBTBD11-OT1, GALNT15, POU4F1, ARHGAP24, BCAR1, OR2BH1P, WFDC13, WDFY1, SHISA8, CDCP1, MEGF6, NKX3-2, ARHGAP31, BCR, CEP170, RP11-301G23.1, PFKP, GRIK5, FRMPD4, EEF1A1, TBC1D12, ZDHHC13, PTTG1IP, FKBP14, POFUT4,
SLC6A6, ADAM9, IGKV1OR-2, NUDCD1, CDC50A, ERAP2, LOXL2, AC092664.1, PHB1P15, CD9, RP11-382A20.3, LRCH2, TLR4, LATS2, SHROOM4, COL13A1, TAS2R42, CLEC14A, EN2, HSPA12B, HHIP, MGARP, CDCA4P1, NXN, POGLUT3,
PPM1F, METRNL, SRGN, AP005901.1, DESI2, SLC2A3P2, ARHGEF10, HMX1, SOX7, ALKBH5, BNIP3P4, BARHL2, PLLP, PRB1, TNFRSF10D, CYP51A1P3, P3H3, FEZ2, SNRPGP6, RP1-99E18.2, ATL3, TRIO, PTPN14, CD93, KIAA1549L,
FHL2, IGF2BP3, GALNT8, SYNJ2, RP5-979D14.1, RPS12P26, SALL3, PTPRB, APCDD1L, DLG1, RASIP1, BTBD10, FBLIM1, DDX55P1, GPR161, MFNG, RP11-447E20.1, CEP55, KCNMB2, MICB, CCDC190, DHH, PTDSS1, NLGN1, NFE2L3,
NGLY1, CNTNAP3P2, HMX2, ANGPT2, MARCHF3, GJA8, AC092162.2, MB21D2, PTGFRN, ERG, AKT3, OR5D15P, CLDN11, KIF5B, CYCSP40, ITPR2, PRSS23, ADAM23, SOX3, RP11-179D22.1, RGS20, ESM1, BCAT1, CALU, MTMR12,
RP11-390P2.2, RP11-216N14.10, RRM2B, MSRB3, GPR176, HSPG2, RP11-500G9.1, HOXD4, SLFN12, RP11-101E3.5, GNA11, CTD-2375G15.1, CDK17, PLEKHG5, NPTX1, DUSP6, IQCJ-SCHIP1, SWAP70, MOV10L1, RP11-1H8.4, DUX4L12, IFNE, SKIC3, RP11-573C10.1, EOGT

Transcription factor: BHLHE23 (basic helix-loop-helix family member e23)
